Organism: Mus musculus
Source: miEAA, GO Annotations indirect mature

microRNAs (3):
mmu-miR-743a-3p, mmu-miR-3061-3p, mmu-miR-743b-3p

microRNA set: negative regulation of DNA duplex unwinding (GO:1905463)
